# Adipose visceral - Neutrophils (cell type enriched in tissue)

Organism: Homo sapiens
Source: Human Protein Atlas

Genes (88):
BCL2A1, TNFRSF10C, PROK2, MCL1, OLAH, RIPOR2, VSTM1, KCNH7, TDRD9, CDKN1A, REM2, ANKRD34B, IL18RAP, APOLTP, S100A8, PADI2, ITGAX, MCEMP1, MEFV, PNPLA1, MGAM2, CXCR1, PADI4, TAS2R40, FCAR,
TLR10, NLRP6, OR2B11, HAL, SELL, NFE2, LIPN, TREML4, CASP5, ARG1, RPH3A, PHOSPHO1, NT5DC4, ADGRE3, ADGRG3, SEMA4A, MMP25, CLEC4D, CLEC4E, CYP4F3, ZC3H12A, ICAM3, CEACAM3, TNFRSF10D, CEACAM4,
CSF3R, PGLYRP1, CD177, SIGLEC5, SORL1, QPCT, MGAM, S100P, APOBEC3A, S1PR4, S100A12, LRG1, CMTM2, FOLR3, EREG, SLC26A8, IL1R2, CDKN2D, CCR3, NLRP12, FUT7, ITPKC, SERPINA1, SULT1B1, VNN2,
GPR141, ADAM8, CACNA1E, KRT23, RGS2, CXCR2, FCGR3B, TREML2, SIRPB1, MYC, GLT1D1, FCN1, TREM1
